Gene list: bmf
Organism: Homo sapiens
Source: Harmonizome dataset GeneRIF Biological Term Annotations
Set type: biological term
Association: gene-biological term associations from literature-supported statements describing functions of genes
Measurement: association by literature curation
Bcl2 modifying factor. The protein encoded by this gene belongs to the BCL2 protein family. BCL2 family members form hetero- or homodimers and act as anti- or pro-apoptotic regulators that are involved in a wide variety of cellular activities. This protein contains a single BCL2 homology domain 3 (BH3), and has been shown to bind BCL2 proteins and function as an apoptotic activator. This protein is found to be sequestered to myosin V motors by its association with dynein light chain 2, which may be important for sensing intracellular damage and triggering apoptosis. Alternatively spliced transcript variants encoding different isoforms have been identified. [provided by RefSeq, Jul 2008] (NCBI Entrez Gene Database, 90427)

Genes (8):
BAD BAK1 BCL2L11 BCL2L14 BID BMF HRK PMAIP1
